# TL.pp

Organism: Caenorhabditis elegans
Source: Alliance of Genome Resources curated wild-type expression

cell, which is the posterior descendent of TL.p.

Genes expressed here (2):
- lin-17 (Frizzled-4): (Nematoda Life Stage, in situ reporter) PMID:16631156
- psa-3 (Transcriptional coregulator psa-3): (Nematoda Life Stage, in situ reporter) PMID:16824957

Identifier: WBbt:0007012
Parent terms: is a post-embryonic cell
